Curated Gene Ontology annotations of one organism
Evidence codes: ISS sequence or structural similarity

glycerol metabolic process (biological process, GO:0006071)
- glpK (Glycerol kinase): involved in, ISS

glycerol kinase activity (molecular function, GO:0004370)
- glpK: enables, ISS

magnesium ion binding (molecular function, GO:0000287)
- cof (HMP-PP phosphatase): enables, ISS

phosphatase activity (molecular function, GO:0016791)
- cof: enables, ISS

protein homodimerization activity (molecular function, GO:0042803)
- hemF (Oxygen-dependent coproporphyrinogen-III oxidase): enables, ISS

ribonucleoside triphosphate phosphatase activity (molecular function, GO:0017111)
- yjjX (Inosine/xanthosine triphosphatase): enables, ISS

Organism: Salmonella enterica subsp. enterica serovar Paratyphi A str. AKU_12601
